PdeL iModulon
Escherichia coli K-12 MG1655, iModulonDB, dataset precise815

Category: Unknown
Method: independent component analysis of an RNA expression compendium
Expression variance explained: 0.08%

Member genes:
- pdeL (b0315): DNA-binding transcriptional activator/c-di-GMP phosphodiesterase PdeL [Transcription]
- gsiB (b0830): glutathione ABC transporter periplasmic binding protein [Amino acid transport and metabolism]
- gsiC (b0831): glutathione ABC transporter membrane subunit GsiC [Amino acid transport and metabolism]
- gsiD (b0832): glutathione ABC transporter membrane subunit GsiD [Amino acid transport and metabolism]
- pdeI (b0833): putative c-di-GMP phosphodiesterase PdeI [Signal transduction mechanisms]
- dgcI (b0834): putative diguanylate cyclase DgcI [Signal transduction mechanisms]
